toluene
Homo sapiens, DSigDB

Evidence: text mining of abstracts

Genes named with it (49):
- PGP (phosphoglycolate phosphatase): PMID 24394522, 23731486, 24096494, 23634941, 23475264, 24629061
- CASP3 (caspase 3): PMID 23070630, 24628411, 22491721, 20804784, 22302391, 24305067
- MPO (myeloperoxidase): PMID 20034484, 21598790, 21439806, 22160500, 20838886, 20026093
- SNRPB (small nuclear ribonucleoprotein polypeptides B and B1): PMID 21592815, 23047120, 22593235, 22673013, 22047662, 21278470
- TBX1 (T-box transcription factor 1): PMID 24345854, 20359033, 24667891, 22966692, 20449450, 21133110
- BBS9 (Bardet-Biedl syndrome 9): PMID 23562952, 22798509, 21507593, 22594299, 23868019, 23341327
- PR@: PMID 23112641, 21462272, 24820859, 24083981, 20535413, 22085216
- CYGB (cytoglobin): PMID 21517016, 20392126, 24191678, 23274566, 21420423, 23138419
- DSC2 (desmocollin 2): PMID 23497921, 21133110, 20836520, 20352817, 23963777, 21323353
- CMPK1 (cytidine/uridine monophosphate kinase 1): PMID 21435692, 22652962, 23019817, 23054735, 24010377, 21125916
- SLC25A16 (solute carrier family 25 member 16): PMID 24289247, 20024185, 23875877, 23827543, 22877819, 22340893
- NOC2L (NOC2 like nucleolar associated transcriptional repressor): PMID 22760059, 20433140, 22329538, 22968045, 24667891, 24225430
- ACIN1 (apoptotic chromatin condensation inducer 1): PMID 21439572, 22429549, 22899459, 23423853, 22347624
- SLC7A1 (solute carrier family 7 member 1): PMID 20655097, 21213039, 21833695, 20956619, 20838886, 20026093
- DNER (delta/notch like EGF repeat containing): PMID 20884200, 21782335, 22486663, 23669790, 19369062, 20022164
- CXCR1 (C-X-C motif chemokine receptor 1): PMID 22329345, 22663598, 21815613, 24549122, 22998396, 23734761
- GTF2A1L (general transcription factor IIA subunit 1 like): PMID 20085372, 22262498, 22415982, 20540556, 20812701, 22315567
- HMGN4 (high mobility group nucleosomal binding domain 4): PMID 20520905, 20183834, 24604823, 22064937, 22301721, 20662531
- TNPO1 (transportin 1): PMID 22200305, 21645676, 21556749, 21440517, 20152411, 24792981
- CYLD (CYLD lysine 63 deubiquitinase): PMID 22560489, 21641611, 21629914, 21676542, 23059971, 21596387
- OPTN (optineurin): PMID 21439806, 21439806, 24733833, 24733833, 22302391
- EREG (epiregulin): PMID 23500421, 22641222, 20442952, 21812040, 23435476, 21152630
- IL4 (interleukin 4): PMID 20371970, 19904815, 19904815, 22381623, 21601613, 21986191
- KCNJ3 (potassium inwardly rectifying channel subfamily J member 3): PMID 20042276, 23069330, 24521063, 20031312, 21936696, 20569965
- PDIA2 (protein disulfide isomerase family A member 2): PMID 23615465, 21744846, 21432919, 20229529, 23526550, 24024545
- PI3 (peptidase inhibitor 3): PMID 21834524, 22186796, 25044900, 24343365, 22368064, 24325360
- APP (amyloid beta precursor protein): PMID 21542612, 23972978, 21071034, 22368064, 24014151
- NR4A3 (nuclear receptor subfamily 4 group A member 3): PMID 21592815, 22704770, 21879705, 22673013, 20449450
- ALB (albumin): PMID 22405974, 22229538, 20188975, 21343225, 21343225
- LCN1 (lipocalin 1): PMID 23526645, 23204620, 24061247, 22568036, 22529673, 21814441
- PMP2 (peripheral myelin protein 2): PMID 23978216, 22060000, 23752468, 20449454, 23570612, 24160734
- BDNF-AS (BDNF antisense RNA): PMID 21381054, 22428454, 22428454, 22428454, 19932712, 19904815
- CYCS (cytochrome c, somatic): PMID 22673214, 20229535, 24250581, 21092973, 20188975
- SLC25A20 (solute carrier family 25 member 20): PMID 20684876, 21726610, 20804784, 24191451, 21682140, 23138419
- PAH (phenylalanine hydroxylase): PMID 24163210, 21928079, 24772107, 22397545, 24578285, 21082095
- PHETA1 (PH domain containing endocytic trafficking adaptor 1): PMID 23387335, 20937727, 20812327, 23629876, 20586067, 20667519
- CYP2C8 (cytochrome P450 family 2 subfamily C member 8): PMID 22215968, 20034484, 22342293, 24386519, 24386519, 24949447
- MAS1 (MAS1 proto-oncogene, G protein-coupled receptor): PMID 21604756, 22278996, 22446079, 24745242, 23827555
- INS (insulin): PMID 20667506, 22673214, 21236440, 24529404, 21080507, 22381623
- USO1 (USO1 vesicle transport factor): PMID 22262498, 23827543, 21740046, 22966692, 22877819, 24828951
- CCL3 (C-C motif chemokine ligand 3): PMID 24917521, 24593324, 21381054, 22428454, 24460074
- TRAPPC9 (trafficking protein particle complex subunit 9): PMID 24283298, 22934885, 21827849, 22397545, 23738354, 20022163
- NDUFA5 (NADH:ubiquinone oxidoreductase subunit A5): PMID 22001848, 21081273, 21366224, 21570826, 24857894, 22992736
- SLC26A1 (solute carrier family 26 member 1): PMID 22166486, 20627409, 24108694, 20026093, 20079720, 21549141
- GPX1 (glutathione peroxidase 1): PMID 24386519, 23079668, 23738842, 20956619, 21343225, 21549141
- SPRR2A (small proline rich protein 2A): PMID 22468536, 25018525, 23031640, 24867703, 24227962
- GPSM3 (G protein signaling modulator 3): PMID 23550589, 21207624, 20878799, 22363335, 23340682, 21316847
- CFB (complement factor B): PMID 23764582, 24790936, 24908586, 24010379, 20352838, 23773445
- MTNR1B (melatonin receptor 1B): PMID 20709833, 20663082, 20872219, 19821519, 22144365, 23009925
